Organism: Schizosaccharomyces pombe
Source: PomBase single-locus phenotype annotations

Genes whose perturbation gives this phenotype (1):
- pqr1 (ubiquitin-protein ligase E3): pqr1delta (deletion, Western blot assay) PMID:34147496

Phenotype: decreased protein ubiquitination during nitrogen starvation
A cellular process phenotype in which the occurrence of ubiquitination of one or more specific proteins, or of specific protein sites, is decreased when the cell is subject to nitrogen starvation.
Identifier: FYPO:0007818
Synonyms: decreased protein ubiquitination during nitrogen depletion; decreased protein ubiquitination during nitrogen deprivation; decreased protein ubiquitinylation during nitrogen starvation; decreased protein ubiquitylation during nitrogen starvation; reduced protein ubiquitination during nitrogen starvation
Parent terms: is a decreased protein ubiquitination
